Gene set: PMC3075242__F6
Species: Homo sapiens
Database: Harmonizome dataset PFOCR Pathway Figure Associations 2024
Description: Differential Expression of MicroRNAs in Tumors from Chronically Inflamed or Genetic (APCMin/+) Models of Colon Cancer. (Pathway Figure Optical Character Recognition, )
Study: PMC3075242
Link: https://pfocr.wikipathways.org/figures/PMC3075242__F6.html
Set type: pathway
Association: protein-pathway associations extracted from figures in published literature
Measurement: association by literature curation

Genes (18):
IDE, BAD, JUN, FADD, CRP, OCEL1, BID, ATM, MYC, MAX, APC, NF1, RBL1, CRK, LEF1, NCSTN, BAX, MDM2
